Disease: congenital nonspherocytic hemolytic anemia 10
Species: Danio rerio
Database: Alliance of Genome Resources disease annotations
Description: A congenital nonspherocytic hemolytic anemia that has material basis in homozygous or compound heterozygous mutation in the GSR gene on chromosome 8p21.
Identifier: DOID:0051009
Synonyms: CNSHA10; Hemolytic Anemia due to Deficiency of Glutathione Reductase, in Red Cells; Hemolytic Anemia due to Glutathione Reductase Deficiency
Parent terms: is a congenital nonspherocytic hemolytic anemia
Evidence codes: IEA electronic annotation

Associated genes (1):
- gsr (glutathione-disulfide reductase): implicated via orthology, IEA based on GSR (Hsa)
